# ethanolamine degradation polyhedral organelle

Organism: Escherichia coli K-12
Source: Gene Ontology annotations
Aspect: cellular component
Evidence codes: IBA biological aspect of ancestor; IEA electronic annotation; ISS sequence or structural similarity

An organelle found in bacteria consisting of a proteinaceous coat containing enzymes for the degradation of ethanolamine whose purpose is the protection of the rest of the cell from the toxic acetaldehyde product of the enzyme ethanolamine ammonia lyase.

Genes annotated directly (7):
- eutB (ethanolamine ammonia-lyase subunit alpha): located in, IEA
- eutC (ethanolamine ammonia-lyase subunit beta): located in, IEA
- eutK (putative structural protein, ethanolamine utilization microcompartment): located in, ISS PMID:20044574
- eutL (putative structural protein, ethanolamine utilization microcompartment): located in, ISS PMID:20044574
- eutM (putative ethanolamine catabolic microcompartment shell protein EutM): located in, ISS PMID:20044574
- eutQ (putative ethanolamine utilization acetate kinase EutQ): is active in, IBA
- eutS (putative ethanolamine catabolic microcompartment shell protein EutS): located in, ISS PMID:20044574

Identifier: GO:0031471
Parent terms: is a bacterial microcompartment
